# HIF1A (hypoxia inducible factor 1 subunit alpha)

Organism: Homo sapiens
Source: ChEA3 tissue library, other lower GI
Content: genes co-expressed with the factor in samples of this tissue

Co-expressed genes (300):
SOAT1 ERO1A SLC38A2 CLIC4 EOGT TMED5 TRAM1 MOB1B TRAK2 SLC36A4 NAA50 IL1R1 ATL3 GMFB RHOQ GNAI1 RBMS1 SLC7A6 IFNAR1 ELK4 CDV3 LEPROT CSGALNACT2 SNTB2 PTPN11
UBE2D1 WWTR1 ZNF449 CDC50A ADAM10 NCOA3 FGF2 PRKAA1 SERINC3 ZBTB21 PTPN12 LYSMD3 LEPR CCDC71L SLC33A1 OSTM1 MAPK6 CLIP4 ARL8B PRRG1 ZEB1 BPNT2 ADAM17 MORF4L2 IL6ST
PIK3R1 IKZF5 ARPP19 NUFIP2 KIFBP RAB11FIP2 ATP6AP2 RIMOC1 GOLT1B ZMPSTE24 HIPK3 TMEM165 TMED2 ANGPTL5 CALM2P2 SAR1A SSR1 C10orf88 ELOVL5 PPP2R5E CAPZA1 SYT14 EIF4E3 RIMKLB PURB
CLDND1 KLHL42 OSGIN2 PRKAR1A PAQR3 CD55 EXOC8 PATE2 RAB12 MMGT1 CAPZA2 RAB21 ADSS2 MFAP3 RP11-114F3.5 CAPRIN1 ACTR3 RAB5A FZD6 MOB1A LARP4 GBE1 SPCS3 KLRF2 RC3H2
SS18 RP11-1267H10.2 SLC30A7 BCAT1 C6orf120 GJA1 SPMIP3 POLR2M OPN1SW MOSPD2 OSMR ZBTB1 NT5C2 FHIP2A MTMR6 SLC9D1 C5orf22 ZXDB DIPK1A EEA1 DDX6 CDC42 TBC1D15 FCF1P8 KPNA1
HSPA13 CATSPERE UHMK1 USP9YP21 UBE2D3 CDC27 IDE SOCS4 DUX4 PTGER2 ABCE1 ATAD1 MBTPS2 ADAMTS3 ACER3 ADAM9 JMY YWHAG SNX10 PIGK RORA TRPC1 WDR26 APPBP2 YWHAZ
NFAT5 TAB3 UBE2E1 SINHCAF UBE2W RP11-697E2.9 PRPS1P2 AFF4 PTGES3P1 SPART RRM2P3 ATP11C RECQL ZBTB10 GALNT13 PRTG MTMR7 MAP4K5 CNEP1R1 ZBTB6 BNIP2 VN1R83P OTUD4 CHST11 IBTK
DYNLT3 CACNA2D1 RANBP6 AIDA ARHGAP29 TEAD1 USO1 ZNF25 PITPNB TMED8 NIPAL2 PUS7 GNAQ SLC30A6 NMD3 SLC19A2 PRKCI AC069282.6 SLAIN2 SHOC2 RP4-800G7.3 MAK16 FKTN KLHL9 CLEC12A
WDR47 ZBTB33 SHC4 RP11-1099M24.8 SEC63 NLN SETDB2 SLC71A1 ADGRL4 AP1G1 B3GNT2 AMMECR1 TMX1 C2orf66 TMEM245 QKI FYTTD1 PPTC7 RP11-537E18.1 RNF217 PLAA RP11-365F18.6 RAB10 DNAJB9 ZNF217
MAPK1IP1L KLRC1 NCK1 DNAJC25-GNG10 KLHL2 ID4 RCBTB1 BLZF1 CCNJ ANKRD13C SPATA31H1 PWWP3B STYX DIMT1 INTS13 EOMES ARB2BP PLEKHA8 CHM IPO7 SLK RP5-1049G16.4 MANEA TMED10 TMED7
CERT1 SNX16 CTC-493P15.2 RP11-488L18.4 ZNF41 MINAR1 LIPI ETF1 MAP3K5 PAFAH1B2 CFAP97 CLDN12 ERI1 RP11-603J24.9 LLNLR-285B5.1 TMEM263 STRAP RAPH1 PABIR1 RWDD4 RP11-155G14.5 ACTR2 ZFAND5 XBP1P1 FCHO2
PPP1CB SESTD1 GNA13 DDX3X UFM1 SLC7A2 RYBP TAF13 FOXO1 BMS1P16 WDR44 STAM2 ASXL2 AC008746.5 MAP3K2 KLRC3 MATN3 MTCYBP14 KPNA4 RP11-463D19.2 OCLM ERGIC2 CAMSAP2 RP3-468K18.6 RP11-411B10.8
